Organism: Homo sapiens
Source: Harmonizome dataset HPO Gene-Disease Associations
Set type: phenotype
Association: gene-phenotype associations by mapping disease genes to disease phenotypes
Measurement: association by data aggregation

Genes (721):
FANCM, KCNJ1, LYZ, APOA1, MBTPS2, COQ8B, TBC1D24, RAG1, LRP2, TFE3, NFIX, PCK2, SFTPC, LARGE1, TMCO1, SLC37A4, TRAF3IP2, CLDN16, GTF2IRD1, TMEM138, DCC, ITGA3, ABCA12, PIK3R2, MNX1,
BBIP1, LAMB2, MT-CO1, SOX9, TBX1, FBN1, RAB18, RBBP8, C1QC, HDAC4, SDCCAG8, BUB3, RAD54B, ACSL4, PKD1, B9D2, FBXL4, NEK1, SF3B4, NPHS2, LRRFIP2, RPGRIP1L, PQBP1, HOXD13, POR,
MESP2, SOX10, GSN, GBA1, STRA6, IL7R, TRPS1, AVP, CAV1, GATA6, ROBO2, ALG8, PET100, PGM3, TLR4, DNASE1L3, CA2, NSUN2, KMT2D, FOXF1, PRKCSH, WDPCP, FGF8, PRCC, KCNAB2,
GNA11, SLC34A3, DYNC2I2, GRIP1, LMX1B, ARMC5, SLC36A2, WDR19, BBS9, IFT172, CCR6, PEX6, RXFP2, TTC21B, ITGB4, GALNT3, PTPRO, ALMS1, FGF17, LPIN1, PIK3CA, CPT2, KAT6B, GPC4, OCLN,
SMARCAL1, MSH6, TMEM70, TMEM231, FKRP, SLCO5A1, SNAI2, FAH, CHRM3, VANGL1, HPRT1, RAG2, KCNQ1OT1, PEX7, ADAMTS13, VIPAS39, DHCR24, PKHD1, IFIH1, CEP290, TSC1, SERPINA1, IL23R, DSE, SLC6A20,
ANOS1, MT-TS1, C1QB, GDF3, MAFB, SEMA3E, ATP7A, MT-TQ, TFAP2A, FLCN, G6PC1, LFNG, PPM1B, FEZF1, FRAS1, SDHB, OFD1, EPCAM, FANCC, NIPAL4, PDSS2, COL3A1, SKIC3, TBX6, XPNPEP3,
HYLS1, IFT140, STRADA, CCNQ, SMAD4, FUZ, SLC17A5, MEOX1, CHD7, STAT4, SETBP1, IGHV4-34, IL17RD, TNXB, COX14, HLA-DPB1, PEX19, FOS, HIRA, MT-TL1, CHRNA1, CDKN1B, COQ2, SMARCB1, ETFB,
IL2RG, PLCE1, CLIP2, TBL2, WNT4, DGKE, PLCD1, TMEM216, FGFR2, IFT43, COQ6, MT-TW, GABRD, GTF2I, CFI, PTCH1, GDF2, CLCN5, PIK3R1, SI, CC2D2A, CYP24A1, SDHC, ATP6V1B1, RAI1,
ZNF423, C1QA, POMT1, MRPS22, ATRX, MCPH1, ABCC6, APOL1, DYNC2I1, NOD2, BBS12, FOXC2, BAZ1B, CLCNKA, RPL26, RMRP, DNA2, CEP83, RARB, AKT3, PEX14, ASXL1, SMC1A, CCND2, CDC73,
WDR11, LIPN, TP63, RMND1, COX6B1, PAX2, HOGA1, CRPPA, WAS, NPHS1, PLG, MT-CO2, INSR, HESX1, RPGRIP1, HNF1B, APRT, CEP164, BBS1, DIS3L2, ROR2, FLNB, ITGA6, EXT1, RNF139,
PHGDH, FBLN5, COL14A1, FANCD2, FLRT3, POMK, FANCE, IGF2, MT-CO3, CARD9, FN1, LRP4, COX20, FGA, ATP7B, AGGF1, MT-TK, CD96, EYA1, CDKN1C, DLL3, TGM1, ARID1B, NSD1, EBP,
PIEZO2, FANCI, MPST, RAF1, PORCN, SHANK3, OGG1, HRAS, TACO1, BAX, SEC63, WNT3, FGFR3, RAD51C, INPP5E, KRAS, PGAM2, PEX3, EVC2, PRPS1, MEFV, SC5D, SPRY4, ETFA, SMARCA4,
ASAH1, PEX5, PEX26, UMPS, HDAC8, ALG1, TRIM37, HMGA2, FLNA, COA5, FAN1, CHRNG, UMOD, SLC12A3, SLC12A1, TSC2, SLC34A1, PROK2, AKT1, IL12RB2, BBS5, FAM111A, PHEX, MT-TF, AMMECR1,
KISS1R, AGPAT2, FANCA, CEP41, BSCL2, UFD1, HSPG2, HGD, CTNS, ACVRL1, ZIC3, B3GLCT, BRAF, PUF60, FGF23, HMBS, LMNA, ARVCF, MYO1E, MMACHC, BRCA2, RET, HOXA13, EVC, CHN1,
XDH, MOCS2, RAB23, NRAS, FLII, SCNN1B, GLIS2, NHERF1, YAP1, SARS2, AXIN2, SLC3A1, LIG4, PDGFRB, BCS1L, PEX10, SULF1, SOX11, SKI, KDM6A, FGFR1, MASP1, STAT1, PIGL, PYGM,
CP, CAMKMT, OTX2, PEX16, PIGT, ARID1A, NAA10, ACTB, ANKS6, RPL11, PMM2, FNBP4, PTPN22, PHYH, SLC4A4, SMC3, ELP1, COX10, SRCAP, LETM1, HLA-DRB1, GDF6, SMARCE1, ATP6V0A4, TGFBR2,
C1R, EFEMP2, ARL6, FAM20A, RNU4ATAC, TBX3, BBS2, BSND, FAT4, TREX1, NECTIN1, SCARB2, GLI3, HPS1, CRTAP, MT-TS2, MT-ND5, LRP5, LDHA, ANTXR1, H19, LPIN2, PDE6D, BRIP1, ALOX12B,
STK11, VHL, INVS, SBDS, FANCB, SALL1, COL7A1, NIPBL, GPC3, SLC22A12, SLC5A2, SHH, TTC8, COL4A3, ACP5, B3GNT1, WFS1, SNAP29, WDR35, HMOX1, POMT2, SLC6A19, KANSL1, EP300, ACTG2,
FANCF, WIPF1, MT-TH, HLA-B, TNFRSF1A, REN, PRTN3, HPSE2, PIGO, PAFAH1B1, PALB2, CPT1A, FH, BMPER, FGF10, MT-ND4, RXYLT1, TBC1D20, CYP4F22, VDR, STS, PIGA, LMNB2, PTPN11, AIP,
MOCS1, TCTN2, KCNJ10, KCNJ5, EHMT1, AHI1, PRODH, SOX17, NEK8, TP53, MKKS, DYNC2H1, ADA2, G6PC3, GLA, BUB1, ACTN4, KCNE5, BCOR, KL, FKTN, RAPSN, SIX5, NSMF, MYD88,
AQP2, SEMA3A, FREM2, LTBP4, ALDOB, PROKR2, NF1, DCHS1, CTLA4, SLC26A4, ZMPSTE24, MET, CSPP1, FANCL, NELFA, RIPK4, WT1, LZTFL1, PGK1, COL4A4, PEX13, ETFDH, ACE, UBR1, NOTCH3,
RAD21, SOX2, CD2AP, ERBB3, RBM10, PEX12, FGF20, CACNA1D, ARHGDIA, APOE, MLH1, PEX2, LCAT, SLC49A4, WRN, RAB40AL, SIX6, MT-TE, ARX, SLX4, IRF5, SLC2A2, ERCC6, IFT27, LEMD3,
INF2, PTPN12, CLEC7A, SERPINH1, KLLN, MAP2K2, TMEM237, APC, HBB, TBX15, MYH9, IFT122, CASP10, FMR1, ELN, GRHPR, POU6F2, BBS10, DKC1, THOC6, COG6, RFC2, HNF1A, CREBBP, B9D1,
CCN2, PMS1, B3GALNT2, IL17RA, KRT17, SLC4A1, FASTKD2, MCC, CASR, FANCG, TACR3, WNT5A, SMOC1, SIX1, ENG, AVPR2, ADA, HIC1, NPHP4, ESCO2, PAX1, PEX1, PTPRJ, UQCC2, PIGN,
CCDC22, RAB3GAP2, C3, FOXI1, GP1BB, PMS2, AAGAB, IL10, ERCC4, CD151, SLITRK6, MT-ND6, PEX11B, SLC7A7, CYP27A1, ERCC8, NLRP3, CCBE1, PRDM16, BMP4, STAMBP, FAM20C, ITGA8, TRIM32, GBE1,
JAM3, SPINK5, FERMT1, CFH, VPS33B, BMPR1A, DHCR7, WASHC5, MITF, MSH2, SCNN1G, CHRND, COL18A1, NPHP1, GATA3, MAP2K1, YWHAE, TMEM67, CLDN19, LHX1, HSD17B4, CHST14, PREPL, SLC7A9, TBX22,
PTEN, NOTCH2, DCLRE1C, AMER1, COL4A1, C4A, BBS7, SDHD, CEP57, HS6ST1, DHODH, PLP1, DMPK, POMGNT1, TWIST2, PKD2, SALL4, COL4A5, BBS4, CLCNKB, PCK1, NSD2, ACTG1, JAG1, GLIS3,
EPG5, KCTD1, MUC1, KIF1B, IFT80, AGT, LRIG2, AGXT, MKS1, DUSP6, CISD2, RECQL4, NBN, EIF2AK3, INSL3, COMT, AP2S1, RRM2B, LIMK1, PRKCD, NPHP3, HES7, IL17F, ARNT2, OCRL,
POMGNT2, RBM8A, MMUT, PTH1R, RAB3GAP1, TCTN3, NSDHL, PC, MT-ND1, PDGFRL, ALPL, BUB1B, TRPC6, CTNNB1, ABCD3, CFHR5, AGTR1, AXIN1, SOX3, IQCB1, MLH3

Set: abnormality of the upper urinary tract
An abnormality of the upper urinary tract. (Human Phenotype Ontology, HP_0010935)
Link: http://compbio.charite.de/hpoweb/showterm?id=HP:0010935
